autosomal recessive spinocerebellar ataxia 27
Rattus norvegicus, Rat Genome Database disease ontology annotations

An autosomal recessive cerebellar ataxia characterized by adult onset of progressive gait difficulties and other cerebellar signs that has material basis in homozygous or compound heterozygous mutation in the GDAP2 gene on chromosome 1p12.

Identifier: DOID:0111616
Synonyms: SCAR27
Parent terms: is a autosomal recessive cerebellar ataxia
Evidence codes: ISO sequence orthology

Genes annotated directly (1):
- Gdap2 (ganglioside-induced differentiation-associated-protein 2): ISO from OMIM; ISO from ClinVar PMID:25741868
